# 2'-deoxyribonucleotide biosynthetic process

Organism: Gallus gallus
Source: Gene Ontology annotations
Aspect: biological process
Evidence codes: IEA electronic annotation

The chemical reactions and pathways resulting in the formation of a 2'-deoxyribonucleotide, a compound consisting of 2'-deoxyribonucleoside (a base linked to a 2'-deoxyribose sugar) esterified with a phosphate group at either the 3' or 5'-hydroxyl group of the sugar.

Genes annotated directly (3):
- RRM1 (ribonucleotide reductase catalytic subunit M1): involved in, IEA
- RRM2 (ribonucleotide reductase regulatory subunit M2): involved in, IEA
- RRM2B (ribonucleotide reductase regulatory TP53 inducible subunit M2B): involved in, IEA

Further genes annotated to more specific terms (15):
DCK, DTYMK, SHMT1, DUT, NME3, CDADC1, TK2, A0A8V0XCV0, ADK, DCK2, TYMS, TK1, DGUOK, A0A8V1ACL2, CMPK2

Identifier: GO:0009265
Synonyms: 2'-deoxyribonucleotide anabolism; 2'-deoxyribonucleotide biosynthesis; 2'-deoxyribonucleotide formation; 2'-deoxyribonucleotide synthesis
Parent terms: is a nucleotide biosynthetic process; is a 2'-deoxyribonucleotide metabolic process; is a deoxyribose phosphate biosynthetic process
Child terms with annotated genes: purine deoxyribonucleotide biosynthetic process (6); deoxyribonucleoside triphosphate biosynthetic process (3); pyrimidine deoxyribonucleotide biosynthetic process (11)
